# ZNF396 (zinc finger protein 396)

Organism: Homo sapiens
Source: ChEA3 tissue library, retina
Content: genes co-expressed with the factor in samples of this tissue

Co-expressed genes (300):
FAM120C, GOLGA6L2, TARM1, CYLC2, RP11-104C4.6, IQCF1, AGBL1, AL354828.1, MC2R, CCL5, KRT26, IL36B, MTND2P33, STRC, FAM169BP, ITK, ATP5MGL, ANKEF1, RP11-98P2.1, MYCBPAP, CHIA, ITGAL, MTCO3P17, OR1C1, TREML2,
SLC14A2, MARK2P4, KLK2, ZNF554, USP17L11, PLA2G4D, RNF125, RP11-368M16.3, TMPRSS13, B3GALT5, CCT6B, RP11-169D4.4, CD180, MROH7, MTND4P23, MUCL3, RP11-466F5.6, RP11-492D6.3, EYA3, MTND4P2, RP11-421K23.1, CD226, CCR4, COL6A5, GPX6,
CEACAM22P, IKZF3, AC092933.4, ZNF630, AL596220.1, ACSM5P1, TMEM78, MACC1, MS4A10, GDPGP1, IZUMO2, IL12RB1, PPP5D1P, LPO, SCML4, SCGB2A2, MGAT4C, ASB4, ANKS4B, SLC19A3, COL6A4P1, UGT1A1, DNASE1L3, HNRNPA1P23, LOXHD1,
RPL23AP82, PLA2G7, NLRP8, SLC38A6, NLRP11, ITIH6, RHOH, SLC44A3-AS1, C10orf53, CCL22, HERC2P5, FFAR4, BTBD19, BPIFA4P, EFCAB11, TPTE2, BTNL9, RP11-693N9.2, CCDC162P, LST1, SHISAL2A, MTCO1P1, RP5-1000K24.2, AC005086.2, LRRC77P,
FFAR2, DENND2C, TDRD12, BX004987.1, DUX4, HERC2P8, AC073065.3, AC005281.1, AC079753.4, APOA2, SPATA17, CTB-23I7.1, STAB2, IGHVII-30-43, KLRK1, FCN1, LL22NC03-80A10.11, CCL16, RPL3L, NR1H4, BPI, TPM4P1, ZAN, OR10K2, VWA3B,
AC009299.4, RP3-499B10.3, MTND5P19, OR5A1, MPIG6B, PCDHB1, HLA-F, PPIAL4G, OR1E2, HMGB1P8, LAIR1, POTEI, PIPSL, MTCO1P25, CD300LD, CORIN, CDNF, SPACA3, USP18, KIF6, SCRG1, BST1, VN2R3P, S100A7A, APOB,
PKHD1L1, NOS1, CDH26, OLA1P2, NIBAN3, FAM221A, GOLGA6B, MEFV, CDHR4, NUTM1, TPH2, CD28, FAM153B, MTND1P14, ADCY4, KLHL6, C5AR2, ANKLE1, TRPV3, COLEC10, CCNYL2, MTATP6P20, GGT5, KCNJ6, ODAPH,
GNRHR2, UGT2B15, ST13P12, AC156455.2, XKR9, CYP4F3, RAG1, LINC03042, TMEM105, ADAM29, MTND6P20, POU2AF1, TMEM213, MTND4LP17, RP11-58E21.1, HSP90AB7P, CYP4F30P, FAM124B, MTCO2P12, MX2, OR7E94P, RPL21P135, SCIMP, SLC36A2, NECTIN4-AS1,
C1orf105, FPGT-TNNI3K, RP11-375N15.1, RP11-652G5.1, RP11-157L3.11, MUC2, HAMP, IFIT2, RP11-346I3.2, RP11-536C10.13, ZNF665, PRR27, GHRHR, GALR1, RP11-159F24.2, TSLIG3C, HSH2D, PLIN5, ATP10B, MPL, MTND5P11, AC004824.1, AC004824.2, RP3-454G6.2, NCKAP1L,
TOGARAM2, RP11-358N4.6, WNT9B, OR11A1, RGSL1, CYP2B6, TRAPPC3L, CTC-543D15.1, LINC02898, SLC11A1, RP11-432M8.5, TMPRSS11BNL, RP11-153M7.3, MTND6P14, SSX2B, UGT2A1, TMEM116, TAC4, KLK3, LECT2, TMC2, SLC9A4, KRT42P, KIR3DX1, FAM153CP,
TDRD1, ATAD3C, GOLGA6L7, ANKRD30B, DAPK2, MUC6, RP11-307A17.2, CHMP1B2P, MTND6P3, RAB6C-AS1, SLC28A2, PIK3C2G, RP4-771M4.2, FBXO24, OPHN1, ANKRD20A3P, LHFPL5, PRR30, KCTD19, NHSL2, STOML1, DNAH10, HNRNPA3P4, ACKR2, KCNMB1,
PRND, FCGR2B, MRPS17P1, CTD-3088G3.8, PXYLP1, CHST12, HYKK, RP11-286N22.8, RP11-12A20.7, AC073072.6, DNAJC5B, RP11-797H7.1, REXO1L1P, GOLGA2P11, TRIM72, SPC25, ADRA1A, SYCP1, DNAH3, ELAPOR1, SKINT1L, IDO2, POTEC, KLHL33, ACSM2B
